Organism: Danio rerio
Source: Gene Ontology annotations
Aspect: biological process
Evidence codes: IBA biological aspect of ancestor; IEA electronic annotation

Genes annotated directly: involved in, IEA (16):
- tgfbr2l (transforming growth factor beta receptor-like)
- tgfbr2a (transforming growth factor beta receptor 2a)
- acvr1c (activin A receptor type 1C)
- acvrl1 (activin A receptor like type 1)
- runx2b (RUNX family transcription factor 2b)
- acvr1l (activin A receptor, type 1 like)
- bmpr1ab (bone morphogenetic protein receptor type 1Ab)
- acvr2ab (activin A receptor type 2Ab)
- bmpr2a (bone morphogenetic protein receptor type 2a)
- acvr2aa (activin A receptor type 2Aa)
- runx1 (RUNX family transcription factor 1)
- acvr2bb (activin A receptor type 2Bb)
- acvr1ba (activin A receptor type 1Ba)
- acvr1bb (activin A receptor type 1Bb)
- tgfbr2b (transforming growth factor beta receptor 2b)
- bmpr1ba (bone morphogenetic protein receptor type 1Ba)

Genes annotated directly: involved in, IBA (6):
akap11, ecsit, gdf10a, gdf15, inha, si:dkey-171c9.3

Further genes annotated to more specific terms (37):
bmp7b bmp8a eng fcho1 foxh1 gdf2 gdf3 gdf6a gdf6b gdf7 inppl1a itgb5 ltbp3 mstnb prex1 rgma rgmd scube1 scube2 scube3 smad1 smad10a smad2 smad4a smad5
smad6a smad9 tbx2b tdgf1 tgfb1b tgfb3 tgfb5 tmem100a tp53 wfikkn1 zdhhc13 zyx

GO term: cell surface receptor protein serine/threonine kinase signaling pathway
The series of molecular signals initiated by an extracellular ligand binding to a receptor on the surface of the target cell where the receptor possesses serine/threonine kinase activity, and ending with the regulation of a downstream cellular process, e.g. transcription.
Identifier: GO:0007178
Synonyms: transmembrane receptor protein serine/threonine kinase signalling pathway
Parent terms: is a enzyme-linked receptor protein signaling pathway
Child terms with annotated genes: SMAD protein signal transduction (7); transforming growth factor beta receptor superfamily signaling pathway (46)
